Common Pathway Of Fibrin Clot Formation R-HSA-140875
Homo sapiens, Enrichr library Reactome 2022

Set type: genes taking part in a curated pathway
Resource: https://reactome.org/download-data

Genes (22):
- CD177 (CD177 molecule)
- F13A1 (coagulation factor XIII A chain)
- F13B (coagulation factor XIII B chain)
- F2R (coagulation factor II thrombin receptor)
- F5 (coagulation factor V)
- F8 (coagulation factor VIII)
- FAM110A (family with sequence similarity 110 member A)
- FGA (fibrinogen alpha chain)
- FGB (fibrinogen beta chain)
- FGG (fibrinogen gamma chain)
- PF4 (platelet factor 4)
- PF4V1 (platelet factor 4 variant 1)
- PROC (protein C, inactivator of coagulation factors Va and VIIIa)
- PROCR (protein C receptor)
- PROS1 (protein S)
- PRTN3 (proteinase 3)
- SERPINA5 (serpin family A member 5)
- SERPINC1 (serpin family C member 1)
- SERPIND1 (serpin family D member 1)
- SERPINE2 (serpin family E member 2)
- THBD (thrombomodulin)
- TTF2 (transcription termination factor 2)
